Set: Dilated Vasculature MP:0004938
Species: Mus musculus
Database: Enrichr library MGI Mammalian Phenotype Level 4 2024
Set type: genes associated with a phenotype
Resource: http://www.informatics.jax.org/

Genes (21):
Acvrl1, Amot, Antxr2, Cdsn, Commd9, Cyp2e1, G6pdx, Krit1, Mlst8, Ncoa6, Parva, Pdlim7, Pnpla6, Prrc2b, Reck, Runx1, Syk, Tcf7l1, Tie1, Tsc2, Vcl
